CORL95
Homo sapiens, Harmonizome dataset CCLE Cell Line Gene CNV Profiles

disease: carcinoma, small cell (Cell Line Ontology, CLO_0002595)

Set type: cell line
Association: gene-cell line associations by copy number variation of gene across cell lines
Measurement: copy number variation by microarray

High copy number (254):
LOC100131655, LINC00908, ZNF516, SLC66A2, HSBP1L1, TXNL4A, RBFA, KCNG2, LOC339298, GALR1, ZNF236, PARD6G-AS1, PARD6G, MBP, CTDP1, SALL3, NFATC1, SMIM21, ADNP2, PTGR3, TSHZ1, ATP9B, FBXO15, TIMM21, C18orf63,
LOC100505817, LOC729950, LOC400655, DIPK1C, CYB5A, CBLN2, LOC100505776, TPGS2, NOL4, CNDP1, ZNF407-AS1, CNDP2, ZNF407, KC6, PIK3C3, CD226, RTTN, SYT4, SOCS6, MIR5583-2, MIR5583-1, SS18, MIR548AV, RIT2, PSMA8,
LINC00305, SERPINB8, HMSD, SERPINB10, SERPINB2, HRH4, LOC400654, INO80C, GAREM1, LOC284294, ZNF397, ZSCAN30, ZNF271P, ZNF24, ZNF396, TMX3, AQP4-AS1, DCC, NETO1, LINC01630, DOK6, MYO5B, CELF4, C18ORF21, MIR1539,
SNORD58C, RPL17, SNORD58A, SNORD58B, ZBTB7C, C18orf32, ACAA2, RPL17-C18orf32, SCARNA17, LIPG, MIR4743, TAF4B, MIR3975, ASXL3, FHOD3, WBP11P1, IMPACT, MIR302F, MEP1B, AQP4, DTNA, CHST9, ARK2N, HAUS1, ATP5F1A,
PIAS2, HDHD2, IER3IP1, SMAD2, ELOA3BP, ELOA3P, ELOA2, ELOA3DP, KATNAL2, KIAA1328, CABYR, LOC100505549, MEX3C, MIR320C2, SLC39A6, ELP2, DSEL, MIR4318, RNF138, MAPRE2, RNF125, MAPK4, MRO, ME2, ELAC1,
ARK2C, GALNT1, LOXHD1, MIR187, PCAT18, MOCOS, MIR4741, ZNF521, MIR122, MIR3591, SNORA37, MBD2, STARD6, C18orf54, POLI, LOC100505474, TTR, TRAPPC8, DSG2, B4GALT6, SLC25A52, LOC100652770, CCDC102B, DSG1, SERPINB7,
BOD1L2, ONECUT2, FECH, NARS1, ST8SIA3, LINC-ROR, KCTD1, OSBPL1A, MIR4319, MIR5011, SETBP1, DYM, MIR4744, SMAD7, CTIF, PELO, RBBP8, MIR4529, CCDC68, RAB27B, TXNL1, TCF4, DYNAP, ALPK2, DSC1,
ZNF532, CDH20, CDH2, ARHGAP24, DSC2, PMAIP1, CABLES1, SERPINB5, SERPINB13, SERPINB12, SERPINB4, VPS4B, ZCCHC2, KDSR, DSG3, PHLPP1, SERPINB11, TNFRSF11A, OACYLP, CDH19, ITGA1, ST8SIA5, KLHL14, RNF152, DSC3,
SLC14A1, CDH7, LMAN1, CPLX4, CCBE1, RAX, MC4R, MALT1, DSG4, ITGA2, PSTPIP2, RELCH, NEDD4L, SEC11C, GRP, GATA6, CTAGE1, WDR7, SIGLEC15, EPG5, SLC14A2, LOC643542, RIOK3, SLC35D4, LINC00907,
PIGN, BCL2, MIR924HG, TTC39C, NBAT1, NPC1, ANKRD29, CCDC178, RPRD1A, RMC1, LAMA3, SERPINB3, CXCL13, DAZ1, CASC15, ATP8B1, ESCO1, MIR320C1, GREB1L, SHROOM2, ABHD3, SNRPD1, MIR548AE2, MIR133A1, MIR1-2,
BCORP1, TXLNGY, KDM5D, TTTY14

Low copy number (118):
- MIR4708 (microRNA 4708)
- CDKAL1 (CDKAL1 threonylcarbamoyladenosine tRNA methylthiotransferase)
- NMUR2 (neuromedin U receptor 2)
- FUT8-AS1 (FUT8 antisense RNA 1)
- FUT8 (fucosyltransferase 8)
- LOC100506321
- PPEF1 (protein phosphatase with EF-hand domain 1)
- FNTB (farnesyltransferase, CAAX box, subunit beta)
- CHURC1-FNTB (CHURC1-FNTB readthrough)
- RORA (RAR related orphan receptor A)
- ZNF503-AS1 (ZNF503 antisense RNA 1)
- ZBTB18 (zinc finger and BTB domain containing 18)
- ADSS2 (adenylosuccinate synthase 2)
- DESI2 (desumoylating isopeptidase 2)
- GPX2 (glutathione peroxidase 2)
- CHURC1 (churchill domain containing 1)
- RAB15 (RAB15, member RAS oncogene family)
- MIR4706 (microRNA 4706)
- AKAP5 (A-kinase anchoring protein 5)
- ZBTB25 (zinc finger and BTB domain containing 25)
- ZBTB1 (zinc finger and BTB domain containing 1)
- HSPA2 (heat shock protein family A (Hsp70) member 2)
- MTHFD1 (methylenetetrahydrofolate dehydrogenase, cyclohydrolase and formyltetrahydrofolate synthetase 1)
- PPP1R36 (protein phosphatase 1 regulatory subunit 36)
- MIR192 (microRNA 192)
- MIR194-2 (microRNA 194-2)
- PLEKHG3 (pleckstrin homology and RhoGEF domain containing G3)
- XRCC5 (X-ray repair cross complementing 5)
- TMEM169 (transmembrane protein 169)
- PECR (peroxisomal trans-2-enoyl-CoA reductase)
- LINC01963 (long independently transcribed non-coding RNA 1963)
- IGFBP5 (insulin like growth factor binding protein 5)
- RPL37A (ribosomal protein L37a)
- ZNF503 (zinc finger protein 503)
- LHPP (phospholysine phosphohistidine inorganic pyrophosphate phosphatase)
- ACVR2A (activin A receptor type 2A)
- MAX (MYC associated transcriptional regulator X)
- ZNF503-AS2 (ZNF503 antisense RNA 2)
- SPMIP3 (sperm microtubule inner protein 3)
- ATG2A (autophagy related 2A)
- SPTB (spectrin beta, erythrocytic)
- LOC339529
- TBL1XR1 (TBL1X/Y related 1)
- LINC00578 (long independently transcribed non-coding RNA 578)
- BARD1 (BRCA1 associated RING domain 1)
- TNP1 (transition protein 1)
- IGFBP2 (insulin like growth factor binding protein 2)
- TLCD3A (TLC domain containing 3A)
- DBIL5P (diazepam binding inhibitor-like 5, pseudogene)
- GEMIN4 (gem nuclear organelle associated protein 4)
- GLOD4 (glyoxalase domain containing 4)
- CD24 (CD24 molecule)
- TUBB3 (tubulin beta 3 class III)
- MC1R (melanocortin 1 receptor)
- CENPBD1P (CENPB DNA-binding domain containing 1, pseudogene)
- TCF25 (TCF25 ribosome quality control complex subunit)
- DEF8 (differentially expressed in FDCP 8 homolog)
- ARHGAP31 (Rho GTPase activating protein 31)
- SPIRE2 (spire type actin nucleation factor 2)
- PRDM7 (PR/SET domain 7)
- PITRM1-AS1 (PITRM1 antisense RNA 1)
- VWC2L-IT1 (VWC2L intronic transcript 1)
- VWC2L (von Willebrand factor C domain containing 2 like)
- LIAT1 (ligand of ATE1)
- ORC4 (origin recognition complex subunit 4)
- AFG3L1P (AFG3 like matrix AAA peptidase subunit 1, pseudogene)
- DOCK2 (dedicator of cytokinesis 2)
- CATSPERE (catsper channel auxiliary subunit epsilon)
- TNFAIP8 (TNF alpha induced protein 8)
- CDH23 (cadherin related 23)
- URAHP (urate (hydroxyiso-) hydrolase, pseudogene)
- GAS8-AS1 (GAS8 antisense RNA 1)
- DRC4 (dynein regulatory complex subunit 4)
- PABPC1P2 (poly(A) binding protein cytoplasmic 1 pseudogene 2)
- SMARCAL1 (SNF2 related chromatin remodeling annealing helicase 1)
- RFLNB (refilin B)
- PITRM1 (pitrilysin metallopeptidase 1)
- LINC00200 (long independently transcribed non-coding RNA 200)
- LARP4B (La ribonucleoprotein 4B)
- GTPBP4 (GTP binding protein 4)
- IDI2 (isopentenyl-diphosphate delta isomerase 2)
- IDI1 (isopentenyl-diphosphate delta isomerase 1)
- IDI2-AS1 (IDI2 antisense RNA 1)
- ADARB2-AS1 (ADARB2 antisense RNA 1)
- LINC00700 (long independently transcribed non-coding RNA 700)
- DBNDD1 (dysbindin domain containing 1)
- MIGA2 (mitoguardin 2)
- PFKP (phosphofructokinase, platelet)
- BIN1 (bridging integrator 1)
- MREG (melanoregulin)
- DOC2B (double C2 domain beta)
- ADD2 (adducin 2)
- ABCA12 (ATP binding cassette subfamily A member 12)
- DIP2C-AS1 (DIP2C antisense RNA 1)
- MIR5699 (microRNA 5699)
- FAM110B (family with sequence similarity 110 member B)
- LINC00607 (long independently transcribed non-coding RNA 607)
- PTPRJ (protein tyrosine phosphatase receptor type J)
- WDR37 (WD repeat domain 37)
- BCYRN1 (brain cytoplasmic RNA 1)
- ZMYND11 (zinc finger MYND-type containing 11)
- MARCHF4 (membrane associated ring-CH-type finger 4)
- VPS53 (VPS53 subunit of GARP complex)
- LINC00701 (long independently transcribed non-coding RNA 701)
- RBMS3 (RNA binding motif single stranded interacting protein 3)
- FAM135B (family with sequence similarity 135 member B)
- CLSTN2 (calsyntenin 2)
- COL27A1 (collagen type XXVII alpha 1 chain)
- LOC100506388
- LOC653486
- KCNMA1 (potassium calcium-activated channel subfamily M alpha 1)
- MBD5 (methyl-CpG binding domain protein 5)
- UNC13C (unc-13 homolog C)
- CYP2E1 (cytochrome P450 family 2 subfamily E member 1)
- DIP2C (DIP2 acetate--CoA ligase C (putative))
- COMMD10 (COMM domain containing 10)
- FBXO28 (F-box protein 28)
- DEGS1 (delta 4-desaturase, sphingolipid 1)
